microRNA set: mir-674
Species: Rattus norvegicus
Database: miEAA, miRBase Family precursor

microRNAs (1):
- rno-mir-674
